Pathway: IL1-mediated signaling events
Species: Rattus norvegicus
Database: NCI-Nature Pathway Interaction Database, Enrichment Map gene sets
Note: members projected from human orthologs

Genes (31):
Prkcz, Irak1, Il1r1, Irak4, Il1b, Nfkb1, Ikbkb, Mapk8, Pik3r1, Il1a, Rela, Ikbkg, Prkci, Map2k6, Ube2n, Map3k7, Jun, Ticam2, Erc1, Irak3, Sqstm1, Il1rn, Traf6, Chuk, Tab2,
Myd88, Tollip, Map3k3, Casp1, Il1rap, Il1r2
